# cytoplasmic appearance defective early emb

Organism: Caenorhabditis elegans
Source: WormBase phenotype annotations

Embryos exhibit defects in the form, structure or composition of any cellular contents (excluding plasma membrane and nucleus), compared to control embryos.

Genes whose perturbation gives this phenotype (3):
- rab-5 (small monomeric GTPase): (RNAi) WBPaper00004402; (RNAi) WBPaper00004811
- let-607 (CREB-H transcription factor homolog let-607): (RNAi) WBPaper00004402; (RNAi) WBPaper00004811
- rme-8 (J domain-containing protein): (RNAi) WBPaper00004402; (RNAi) WBPaper00004811

Further genes annotated to more specific terms (132):
- abi-1 (SH3 domain-containing protein)
- air-1 (Aurora kinase)
- aos-1 (SUMO-activating enzyme subunit aos-1)
- aspm-1 (Calponin-homology (CH) domain-containing protein)
- atad-3 (ATPase family AAA domain-containing protein 3)
- attf-2 (AT hook Transcription Factor family)
- bub-1 (Mitotic checkpoint serine/threonine-protein kinase bub-1)
- C36B1.14 (Cysteine-rich PDZ-binding protein)
- capg-2 (CAP-G condensin subunit)
- cdc-25.1 (M-phase inducer phosphatase cdc-25.1)
- cdc-48.1 (Transitional endoplasmic reticulum ATPase homolog 1)
- cdc-48.2 (Transitional endoplasmic reticulum ATPase homolog 2)
- cdc-5L (Cell division cycle 5-like protein)
- cdl-1 (Histone RNA hairpin-binding protein)
- cel-1 (mRNA guanylyltransferase)
- cin-4 (DNA topoisomerase-like protein cin-4)
- cpsf-2 (putative cleavage and polyadenylation specificity factor subunit 2)
- cpsf-4 (Cleavage and polyadenylation specificity factor subunit 4)
- csg-8
- cta-1
- cta-2
- cta-3
- cta-4
- cta-5
- ctr-9 (RNA polymerase-associated protein CTR9)
- cyb-2.1 (G2/mitotic-specific cyclin-B)
- cyb-2.2 (Cyclin N-terminal domain-containing protein)
- cyb-3 (G2/mitotic-specific cyclin-B3)
- cye-1 (G1/S-specific cyclin-E)
- cyp-31A2 (CYtochrome P450 family)
- ddx-23 (putative ATP-dependent RNA helicase DDX23)
- did-2 (Charged multivesicular body protein 1b)
- dli-1 (Dynein light intermediate chain)
- dut-1 (dUTP diphosphatase)
- eftu-2 (Tr-type G domain-containing protein)
- emb-21
- emb-23
- emb-28
- emb-8 (NADPH--cytochrome P450 reductase)
- F33D11.10 (RNA helicase)
- glp-1 (glp-1/Notch intracellular domain)
- gop-2 (GPN-loop GTPase 1)
- hel-1 (Spliceosome RNA helicase DDX39B homolog)
- hgrs-1 (Hepatocyte growth factor-regulated tyrosine kinase substrate)
- hmg-3 (FACT complex subunit ssrp1-B)
- hmp-2 (Armadillo/beta-catenin-like repeat protein;Beta-catenin-like protein hmp-2)
- ify-1 (Securin-like protein)
- ima-2 (Importin subunit alpha-2)
- K06A5.2 (DUF389 domain membrane protein)
- K07C11.11 (ncRNA)
- kin-19 (Casein kinase I isoform alpha)
- klp-16 (Kinesin motor domain-containing protein)
- klp-18 (Kinesin motor domain-containing protein)
- knl-3 (Kinetochore NuLl)
- let-725
- let-748
- lig-1 (DNA ligase 1)
- lin-5 (Spindle apparatus protein lin-5)
- lis-1 (Lissencephaly-1 homolog)
- lrr-1 (PIF1/LRR1 pleckstrin homology domain-containing protein)
- mbk-2 (Dual specificity tyrosine-phosphorylation-regulated kinase mbk-2)
- mcm-3 (DNA replication licensing factor MCM3)
- mcm-5 (DNA replication licensing factor mcm-5)
- mcm-6 (DNA replication licensing factor mcm-6)
- mei-1 (Meiotic spindle formation protein mei-1)
- mel-28 (Protein mel-28)
- mesp-1 (MEiotic SPindle)
- mfap-1 (Microfibrillar-associated protein 1)
- mog-4 (putative pre-mRNA-splicing factor ATP-dependent RNA helicase mog-4)
- ndc-80 (Kinetochore protein ndc-80)
- nmt-1 (Glycylpeptide N-tetradecanoyltransferase;putative glycylpeptide N-tetradecanoyltransferase)
- npl-4.1 (Nuclear protein localization protein 4 homolog 1)
- npl-4.2 (Nuclear protein localization protein 4 homolog 2)
- npp-1 (Nucleoporin Nup54 alpha-helical domain-containing protein)
- npp-9 (Nuclear Pore complex Protein)
- nud-1 (Nuclear migration protein nudC)
- pbs-2 (Proteasome subunit beta)
- pcn-1 (Proliferating cell nuclear antigen)
- pid-3 (Protein pid-3)
- pod-1 (Coronin-7)
- pold-1 (DNA polymerase delta catalytic subunit)
- pri-1 (DNA primase small subunit)
- pri-2 (DNA primase large subunit)
- prp-4 (Pre-mRNA processing factor 4 (PRP4)-like domain-containing protein)
- prp-9 (Matrin-type domain-containing protein)
- ptr-2 (SSD domain-containing protein)
- puf-3 (PUM-HD domain-containing protein)
- pygl-1 (Alpha-1,4 glucan phosphorylase)
- rack-1 (Small ribosomal subunit protein RACK1)
- ran-3 (Regulator of chromosome condensation)
- rars-1 (putative arginine--tRNA ligase, cytoplasmic)
- rbmx-2 (RRM domain-containing protein)
- rfc-1 (Replication factor C subunit 1)
- rfc-3 (Replication factor C subunit 3)
- rfc-4 (Replication factor C subunit 4)
- rga-3 (Rho-GAP domain-containing protein)
- rnr-1 (Ribonucleoside-diphosphate reductase large subunit)
- rnr-2 (Ribonucleoside-diphosphate reductase small chain)
- rpa-1 (putative replication factor A 73 kDa subunit)
- rpb-11 (putative DNA-directed RNA polymerase II subunit RPB11)
- rpb-3 (DNA-directed RNA polymerase RpoA/D/Rpb3-type domain-containing protein)
- rpn-3 (26S proteasome non-ATPase regulatory subunit 3)
- rpn-9 (26S proteasome non-ATPase regulatory subunit 13)
- rsa-1 (Serine/threonine-protein phosphatase 2A regulatory subunit rsa-1)
- ruvb-2 (RuvB-like 2)
- sds-22 (Protein phosphatase 1 regulatory subunit SDS22 homolog)
- sep-1 (Separin homolog sep-1)
- skp-1 (mammalian SKIP (Ski interacting protein) homolog)
- skr-1 (Skp1-related protein)
- skr-2 (Skp1-related protein)
- sluh-7 (Pre-mRNA-splicing factor SLU7)
- smc-4 (Structural maintenance of chromosomes protein 4)
- sna-2 (Small Nuclear RNA (snRNA) Associated protein)
- spd-2 (Spindle-defective protein 2)
- spd-5 (Spindle-defective protein 5)
- syf-1 (Pre-mRNA-splicing factor SYF1)
- T04A8.7 (1,4-alpha-glucan branching enzyme)
- T10B5.3 (Small-subunit processome Utp12 domain-containing protein;Utp12 domain-containing protein)
- T24C4.5 (DNA primase)
- taf-5 (Transcription initiation factor TFIID subunit 5)
- tbg-1 (Tubulin gamma chain)
- top-2 (DNA topoisomerase 2 top-2)
- trd-1 (Tetratricopeptide repeat-containing protein trd-1)
- tsg-101 (Tumor susceptibility gene 101 protein)
- unc-37 (Transcription factor unc-37)
- usp-50 (ubiquitinyl hydrolase 1)
- vps-32.1 (Charged multivesicular body protein 4b)
- vps-37 (VPS37 C-terminal domain-containing protein)
- vrk-1 (Serine/threonine-protein kinase VRK1)
- wdr-20 (WD repeat-containing protein 20 homolog;WD_REPEATS_REGION domain-containing protein)
- ZK1098.9 (uncharacterized protein)
- ZK1127.5 (putative RNA 3'-terminal phosphate cyclase-like protein)

Identifier: WBPhenotype:0000769
Parent terms: is a early embryonic lethal; is a cytoplasmic appearance variant
Child terms with annotated genes: cytoplasmic dynamics defective early emb (66); cytoplasmic morphology defective early emb (94)
